# metal resistance: decreased (mercury(2+))

Organism: Saccharomyces cerevisiae S288C
Source: Saccharomyces Genome Database phenotype annotations

Genes whose perturbation gives this phenotype (199):
- ACL1: null, classical genetics, low sensitivity to HgCl2 PMID:18394190
- ADA2: null, classical genetics, medium sensitivity to HgCl2 PMID:18394190; null, homozygous diploid, systematic mutation set, mercury dichloride (200μM) PMID:39057376
- AFT1: null, classical genetics, medium sensitivity to HgCl2 PMID:18394190; null, homozygous diploid, systematic mutation set, mercury dichloride (200μM) PMID:39057376
- AIM20: null, classical genetics, low sensitivity to HgCl2 PMID:18394190
- ANP1: null, homozygous diploid, systematic mutation set, mercury dichloride (200μM) PMID:39057376
- ARD1: null, classical genetics, low sensitivity to HgCl2 PMID:18394190
- ARO2: null, classical genetics, medium sensitivity to HgCl2 PMID:18394190
- ARP8: null, classical genetics, medium sensitivity to HgCl2 PMID:18394190
- ATG14: null, classical genetics, medium sensitivity to HgCl2 PMID:18394190
- ATG15: null, classical genetics, low sensitivity to HgCl2 PMID:18394190
- ATG17: null, classical genetics, low sensitivity to HgCl2 PMID:18394190
- BCK1: null, classical genetics, medium sensitivity to HgCl2 PMID:18394190
- BEM2: null, classical genetics, low sensitivity to HgCl2 PMID:18394190
- BEM4: null, homozygous diploid, systematic mutation set, mercury dichloride (200μM) PMID:39057376
- BNI1: null, homozygous diploid, systematic mutation set, mercury dichloride (200μM) PMID:39057376
- BRE1: null, classical genetics, low sensitivity to HgCl2 PMID:18394190
- BRO1: null, classical genetics, low sensitivity to HgCl2 PMID:18394190
- BRP1: null, homozygous diploid, systematic mutation set, mercury dichloride (200μM) PMID:39057376
- BUB3: null, classical genetics, low sensitivity to HgCl2 PMID:18394190
- BUD30: null, homozygous diploid, systematic mutation set, mercury dichloride (200μM) PMID:39057376
- CAD1: null, classical genetics, low sensitivity to HgCl2 PMID:18394190
- CCC2: null, classical genetics, low sensitivity to HgCl2 PMID:18394190
- CCR4: null, classical genetics, low sensitivity to HgCl2 PMID:18394190
- CCS1: null, classical genetics, low sensitivity to HgCl2 PMID:18394190; null, homozygous diploid, systematic mutation set, mercury dichloride (200μM) PMID:39057376
- CDC10: null, classical genetics, low sensitivity to HgCl2 PMID:18394190
- CKB1: null, homozygous diploid, systematic mutation set, mercury dichloride (200μM) PMID:39057376
- COX9: null, classical genetics, low sensitivity to HgCl2 PMID:18394190
- CSF1: null, classical genetics, medium sensitivity to HgCl2 PMID:18394190
- CTF4: null, classical genetics, low sensitivity to HgCl2 PMID:18394190
- CTK1: null, classical genetics, low sensitivity to HgCl2 PMID:18394190
- CTK3: null, classical genetics, medium sensitivity to HgCl2 PMID:18394190
- CTR1: null, homozygous diploid, systematic mutation set, mercury dichloride (200μM) PMID:39057376
- CYS4: null, classical genetics, medium sensitivity to HgCl2 PMID:18394190
- DAL81: null, homozygous diploid, systematic mutation set, mercury dichloride (200μM) PMID:39057376
- DBF2: null, classical genetics, low sensitivity to HgCl2 PMID:18394190
- DCC1: null, classical genetics, low sensitivity to HgCl2 PMID:18394190
- DFG5: null, classical genetics, low sensitivity to HgCl2 PMID:18394190
- DOA4 (ubiquitin-specific protease DOA4): null, classical genetics, low sensitivity to HgCl2 PMID:18394190
- ECM33: null, classical genetics, low sensitivity to HgCl2 PMID:18394190
- ELO3: null, homozygous diploid, systematic mutation set, mercury dichloride (200μM) PMID:39057376
- ERG2: null, classical genetics, low sensitivity to HgCl2 PMID:18394190
- ERG24: null, classical genetics, high sensitivity to HgCl2 PMID:18394190
- ERG6: null, classical genetics, medium sensitivity to HgCl2 PMID:18394190; null, homozygous diploid, systematic mutation set, mercury dichloride (200μM) PMID:39057376
- ERV14: null, homozygous diploid, systematic mutation set, mercury dichloride (200μM) PMID:39057376
- FAB1: null, classical genetics, low sensitivity to HgCl2 PMID:18394190
- FET3: null, classical genetics, low sensitivity to HgCl2 PMID:18394190
- FKS1: null, homozygous diploid, systematic mutation set, mercury dichloride (200μM) PMID:39057376
- FPS1: null, classical genetics, low sensitivity to HgCl2 PMID:18394190
- FTR1: null, classical genetics, low sensitivity to HgCl2 PMID:18394190
- GAL11: null, classical genetics, medium sensitivity to HgCl2 PMID:18394190
- GCN5: null, classical genetics, medium sensitivity to HgCl2 PMID:18394190; null, homozygous diploid, systematic mutation set, mercury dichloride (200μM) PMID:39057376
- GCR2: null, homozygous diploid, systematic mutation set, mercury dichloride (200μM) PMID:39057376
- GEF1 (Gef1p): null, classical genetics, low sensitivity to HgCl2 PMID:18394190
- GET2 (GET complex subunit GET2): null, classical genetics, low sensitivity to HgCl2 PMID:18394190
- GLR1: null, classical genetics, low sensitivity to HgCl2 PMID:18394190; null, homozygous diploid, systematic mutation set, mercury dichloride (200μM) PMID:39057376
- GLY1 (threonine aldolase GLY1): null, classical genetics, low sensitivity to HgCl2 PMID:18394190; null, homozygous diploid, systematic mutation set, mercury dichloride (200μM) PMID:39057376
- GRE2: null, classical genetics, low sensitivity to HgCl2 PMID:18394190
- GSH1: null, classical genetics, high sensitivity to HgCl2 PMID:18394190; null, homozygous diploid, systematic mutation set, mercury dichloride (200μM) PMID:39057376
- GSH2: null, classical genetics, medium sensitivity to HgCl2 PMID:18394190
- GTR2: null, homozygous diploid, systematic mutation set, mercury dichloride (200μM) PMID:39057376
- HFI1: null, classical genetics, medium sensitivity to HgCl2 PMID:18394190
- HMO1: null, classical genetics, low sensitivity to HgCl2 PMID:18394190
- IBA57: null, classical genetics, medium sensitivity to HgCl2 PMID:18394190
- IDP1: null, homozygous diploid, systematic mutation set, mercury dichloride (200μM) PMID:39057376
- IES6: null, homozygous diploid, systematic mutation set, mercury dichloride (200μM) PMID:39057376
- IRS4: null, classical genetics, low sensitivity to HgCl2 PMID:18394190
- ISA1: null, classical genetics, medium sensitivity to HgCl2 PMID:18394190
- KAP114: null, homozygous diploid, systematic mutation set, mercury dichloride (200μM) PMID:39057376
- KCS1: null, classical genetics, low sensitivity to HgCl2 PMID:18394190
- LDB19: null, classical genetics, low sensitivity to HgCl2 PMID:18394190; null, homozygous diploid, systematic mutation set, mercury dichloride (200μM) PMID:39057376
- LEM3: null, homozygous diploid, systematic mutation set, mercury dichloride (200μM) PMID:39057376
- LOA1: null, classical genetics, medium sensitivity to HgCl2 PMID:18394190
- LSM7: null, classical genetics, low sensitivity to HgCl2 PMID:18394190
- LTE1: null, homozygous diploid, systematic mutation set, mercury dichloride (200μM) PMID:39057376
- MAC1: null, classical genetics, low sensitivity to HgCl2 PMID:18394190
- MAL31: null, classical genetics, low sensitivity to HgCl2 PMID:18394190
- MAY24: null, classical genetics, low sensitivity to HgCl2 PMID:18394190
- MDM20: null, homozygous diploid, systematic mutation set, mercury dichloride (200μM) PMID:39057376
- MEI5: null, classical genetics, medium sensitivity to HgCl2 PMID:18394190
- MMS22: null, classical genetics, low sensitivity to HgCl2 PMID:18394190
- MNN11: null, classical genetics, medium sensitivity to HgCl2 PMID:18394190
- MSS11: null, classical genetics, medium sensitivity to HgCl2 PMID:18394190
- MTC4: null, classical genetics, low sensitivity to HgCl2 PMID:18394190
- NAT3: null, classical genetics, low sensitivity to HgCl2 PMID:18394190
- NGG1: null, classical genetics, medium sensitivity to HgCl2 PMID:18394190
- NPL3: null, classical genetics, medium sensitivity to HgCl2 PMID:18394190
- NPP1: null, classical genetics, low sensitivity to HgCl2 PMID:18394190
- NUP170: null, classical genetics, low sensitivity to HgCl2 PMID:18394190
- OCT1: null, homozygous diploid, systematic mutation set, mercury dichloride (200μM) PMID:39057376
- OPI9: null, homozygous diploid, systematic mutation set, mercury dichloride (200μM) PMID:39057376
- OSH3: null, homozygous diploid, systematic mutation set, mercury dichloride (200μM) PMID:39057376
- PAF1: null, classical genetics, medium sensitivity to HgCl2 PMID:18394190; null, homozygous diploid, systematic mutation set, mercury dichloride (200μM) PMID:39057376
- PAT1: null, classical genetics, low sensitivity to HgCl2 PMID:18394190
- PAU24: null, classical genetics, low sensitivity to HgCl2 PMID:18394190
- PEP12: null, classical genetics, low sensitivity to HgCl2 PMID:18394190; null, homozygous diploid, systematic mutation set, mercury dichloride (200μM) PMID:39057376
- PEP3: null, classical genetics, medium sensitivity to HgCl2 PMID:18394190; null, homozygous diploid, systematic mutation set, mercury dichloride (200μM) PMID:39057376
- PEP5: null, classical genetics, low sensitivity to HgCl2 PMID:18394190
- PEP7: null, classical genetics, low sensitivity to HgCl2 PMID:18394190
- PHO85: null, classical genetics, medium sensitivity to HgCl2 PMID:18394190; null, homozygous diploid, systematic mutation set, mercury dichloride (200μM) PMID:39057376
- PHO86: null, classical genetics, medium sensitivity to HgCl2 PMID:18394190
- PHO89: null, classical genetics, low sensitivity to HgCl2 PMID:18394190
- PIM1: null, homozygous diploid, systematic mutation set, mercury dichloride (200μM) PMID:39057376
- POP2: null, classical genetics, medium sensitivity to HgCl2 PMID:18394190; null, homozygous diploid, systematic mutation set, mercury dichloride (200μM) PMID:39057376
- PRO2: null, classical genetics, low sensitivity to HgCl2 PMID:18394190
- PRS3: null, homozygous diploid, systematic mutation set, mercury dichloride (200μM) PMID:39057376
- PTC1: null, classical genetics, low sensitivity to HgCl2 PMID:18394190
- PTC6 (type 2C protein phosphatase PTC6): null, classical genetics, low sensitivity to HgCl2 PMID:18394190
- RAD6: null, classical genetics, low sensitivity to HgCl2 PMID:18394190
- RCK2: null, classical genetics, low sensitivity to HgCl2 PMID:18394190
- RGP1: null, classical genetics, low sensitivity to HgCl2 PMID:18394190
- RMR1: null, homozygous diploid, systematic mutation set, mercury dichloride (200μM) PMID:39057376
- RPB9: null, classical genetics, low sensitivity to HgCl2 PMID:18394190
- RPL14A: null, classical genetics, low sensitivity to HgCl2 PMID:18394190
- RPL37B: null, classical genetics, low sensitivity to HgCl2 PMID:18394190
- RPN4: null, classical genetics, low sensitivity to HgCl2 PMID:18394190
- RPS0A: null, homozygous diploid, systematic mutation set, mercury dichloride (200μM) PMID:39057376
- RPS21B: null, classical genetics, low sensitivity to HgCl2 PMID:18394190
- RPS27B: null, classical genetics, low sensitivity to HgCl2 PMID:18394190
- RPS6A: null, homozygous diploid, systematic mutation set, mercury dichloride (200μM) PMID:39057376
- RRN10: null, classical genetics, low sensitivity to HgCl2 PMID:18394190
- RRT12: null, classical genetics, low sensitivity to HgCl2 PMID:18394190
- RSC1 (RSC subunit protein RSC1): null, homozygous diploid, systematic mutation set, mercury dichloride (200μM) PMID:39057376
- RTF1: null, classical genetics, low sensitivity to HgCl2 PMID:18394190
- RVS167: null, classical genetics, low sensitivity to HgCl2 PMID:18394190
- SAC1: null, classical genetics, low sensitivity to HgCl2 PMID:18394190
- SEC22: null, classical genetics, medium sensitivity to HgCl2 PMID:18394190
- SHE1: null, homozygous diploid, systematic mutation set, mercury dichloride (200μM) PMID:39057376
- SHP1: null, classical genetics, low sensitivity to HgCl2 PMID:18394190
- SIW14: null, classical genetics, low sensitivity to HgCl2 PMID:18394190
- SLA1: null, classical genetics, low sensitivity to HgCl2 PMID:18394190
- SLT2: null, classical genetics, medium sensitivity to HgCl2 PMID:18394190; null, homozygous diploid, systematic mutation set, mercury dichloride (200μM) PMID:39057376
- SNF12: null, classical genetics, medium sensitivity to HgCl2 PMID:18394190
- SNF5: null, classical genetics, medium sensitivity to HgCl2 PMID:18394190
- SNX3: null, classical genetics, low sensitivity to HgCl2 PMID:18394190
- SOD1: null, classical genetics, low sensitivity to HgCl2 PMID:18394190; null, homozygous diploid, systematic mutation set, mercury dichloride (200μM) PMID:39057376
- SPC72: null, classical genetics, low sensitivity to HgCl2 PMID:18394190
- SPT20: null, classical genetics, medium sensitivity to HgCl2 PMID:18394190
- SSN3: null, classical genetics, low sensitivity to HgCl2 PMID:18394190
- STE11: null, classical genetics, low sensitivity to HgCl2 PMID:18394190
- SWI3: null, classical genetics, medium sensitivity to HgCl2 PMID:18394190
- SWI6: null, classical genetics, low sensitivity to HgCl2 PMID:18394190
- TAF14: null, classical genetics, medium sensitivity to HgCl2 PMID:18394190
- TCM62: null, homozygous diploid, systematic mutation set, mercury dichloride (200μM) PMID:39057376
- TED1: null, classical genetics, low sensitivity to HgCl2 PMID:18394190
- TIF3: null, classical genetics, low sensitivity to HgCl2 PMID:18394190
- TOM1: null, homozygous diploid, systematic mutation set, mercury dichloride (200μM) PMID:39057376
- TOM5: null, classical genetics, low sensitivity to HgCl2 PMID:18394190
- TPS1: null, homozygous diploid, systematic mutation set, mercury dichloride (200μM) PMID:39057376
- TRP2: null, homozygous diploid, systematic mutation set, mercury dichloride (200μM) PMID:39057376
- TUP1 (chromatin-silencing transcriptional regulator TUP1): null, classical genetics, low sensitivity to HgCl2 PMID:18394190
- TYR1: null, classical genetics, medium sensitivity to HgCl2 PMID:18394190
- UBI4: null, classical genetics, low sensitivity to HgCl2 PMID:18394190
- UBP3: null, classical genetics, low sensitivity to HgCl2 PMID:18394190
- UBP6 (ubiquitin-specific protease UBP6): null, classical genetics, low sensitivity to HgCl2 PMID:18394190
- UME6: null, classical genetics, low sensitivity to HgCl2 PMID:18394190
- URE2: null, homozygous diploid, systematic mutation set, mercury dichloride (200μM) PMID:39057376
- VAC14: null, classical genetics, low sensitivity to HgCl2 PMID:18394190
- VAM3: null, classical genetics, low sensitivity to HgCl2 PMID:18394190
- VAM7: null, classical genetics, low sensitivity to HgCl2 PMID:18394190
- VMA1: null, classical genetics, medium sensitivity to HgCl2 PMID:18394190
- VMA10: null, classical genetics, medium sensitivity to HgCl2 PMID:18394190
- VMA11 (H(+)-transporting V0 sector ATPase subunit c'): null, classical genetics, medium sensitivity to HgCl2 PMID:18394190
- VMA13: null, homozygous diploid, systematic mutation set, mercury dichloride (200μM) PMID:39057376
- VMA16: null, classical genetics, low sensitivity to HgCl2 PMID:18394190
- VMA2: null, classical genetics, medium sensitivity to HgCl2 PMID:18394190
- VMA21: null, classical genetics, medium sensitivity to HgCl2 PMID:18394190
- VMA22 (Vma22p): null, classical genetics, high sensitivity to HgCl2 PMID:18394190
- VMA3: null, classical genetics, low sensitivity to HgCl2 PMID:18394190
- VMA4: null, classical genetics, medium sensitivity to HgCl2 PMID:18394190
- VMA5: null, classical genetics, medium sensitivity to HgCl2 PMID:18394190
- VMA6: null, classical genetics, medium sensitivity to HgCl2 PMID:18394190
- VMA7: null, classical genetics, medium sensitivity to HgCl2 PMID:18394190
- VMA8: null, classical genetics, medium sensitivity to HgCl2 PMID:18394190; null, homozygous diploid, systematic mutation set, mercury dichloride (200μM) PMID:39057376
- VMA9 (H(+)-transporting V0 sector ATPase subunit e): null, classical genetics, medium sensitivity to HgCl2 PMID:18394190
- VOA1: null, homozygous diploid, systematic mutation set, mercury dichloride (200μM) PMID:39057376
- VPH1: null, classical genetics, low sensitivity to HgCl2 PMID:18394190
- VPH2: null, classical genetics, high sensitivity to HgCl2 PMID:18394190
- VPS13 (membrane morphogenesis protein VPS13): null, classical genetics, low sensitivity to HgCl2 PMID:18394190
- VPS16: null, classical genetics, high sensitivity to HgCl2 PMID:18394190
- VPS20: null, classical genetics, low sensitivity to HgCl2 PMID:18394190
- VPS21: null, classical genetics, low sensitivity to HgCl2 PMID:18394190
- VPS27: null, classical genetics, low sensitivity to HgCl2 PMID:18394190; null, homozygous diploid, systematic mutation set, mercury dichloride (200μM) PMID:39057376
- VPS33: null, homozygous diploid, systematic mutation set, mercury dichloride (200μM) PMID:39057376
- VPS52: null, homozygous diploid, systematic mutation set, mercury dichloride (200μM) PMID:39057376
- VPS54: null, classical genetics, low sensitivity to HgCl2 PMID:18394190
- VPS60: null, classical genetics, low sensitivity to HgCl2 PMID:18394190
- XRN1 (chromatin-binding exonuclease XRN1): null, classical genetics, high sensitivity to HgCl2 PMID:18394190
- XRS2: null, classical genetics, low sensitivity to HgCl2 PMID:18394190
- YAP1: null, classical genetics, low sensitivity to HgCl2 PMID:18394190; null, homozygous diploid, systematic mutation set, mercury dichloride (200μM) PMID:39057376
- YCF1: null, classical genetics, medium sensitivity to HgCl2 PMID:18394190; null, homozygous diploid, systematic mutation set, mercury dichloride (200μM) PMID:39057376
- YCL001W-A: null, classical genetics, low sensitivity to HgCl2 PMID:18394190
- YCR087C-A: null, classical genetics, low sensitivity to HgCl2 PMID:18394190
- YDJ1: null, classical genetics, low sensitivity to HgCl2 PMID:18394190
- YDR114C: null, homozygous diploid, systematic mutation set, mercury dichloride (200μM) PMID:39057376
- YEL045C: null, homozygous diploid, systematic mutation set, mercury dichloride (200μM) PMID:39057376
- YJL175W: null, homozygous diploid, systematic mutation set, mercury dichloride (200μM) PMID:39057376
- YKL169C: null, homozygous diploid, systematic mutation set, mercury dichloride (200μM) PMID:39057376
- YLR111W: null, homozygous diploid, systematic mutation set, mercury dichloride (200μM) PMID:39057376
- YNL296W: null, homozygous diploid, systematic mutation set, mercury dichloride (200μM) PMID:39057376

Parent terms: is a metal resistance: decreased
